Organism: Danio rerio
Source: Gene Ontology annotations
Aspect: biological process
Evidence codes: IBA biological aspect of ancestor; ISS sequence or structural similarity

Genes annotated directly (2):
- hormad1 (HORMA domain containing 1): involved in, ISS
- sgo2 (shugoshin 2): involved in, IBA

Further genes annotated to more specific terms (3):
ppp2r1ba, bub1, bub1ba

GO term: meiotic sister chromatid cohesion
The cell cycle process in which sister chromatids of a replicated chromosome are joined along the entire length of the chromosome during meiosis.
Identifier: GO:0051177
Parent terms: is a sister chromatid cohesion
Child terms with annotated genes: meiotic sister chromatid cohesion, centromeric (3)
